Phenotype: preweaning lethality, complete penetrance (part 3 of 5)
Species: Mus musculus
Database: Mouse Genome Informatics, Mammalian Phenotype annotations of single-gene genotypes
Description: death of all organisms of a given genotype in a population between fertilization and weaning age (Mus: approximately 3-4 weeks of age)
Identifier: MP:0011100
Synonyms: complete preweaning lethality
Parent terms: is a preweaning lethality
Child terms with annotated genes: prenatal lethality, complete penetrance (1928); lethality during fetal growth through weaning, complete penetrance (1342)
Further genes annotated only to more specific terms: 1886

Genes whose perturbation gives this phenotype, continued:
- Pak2: Pak2<tm1Rjak>/Pak2<tm1Rjak> PMID:21499899; Pak2<tm1Dgen>/Pak2<tm1Dgen>; Pak2<em1(IMPC)H>/Pak2<em1(IMPC)H>
- Slmap: Slmap<em1(IMPC)J>/Slmap<em1(IMPC)J>
- Plk2: Plk2<tm1Elan>/Plk2<tm1Elan> PMID:19004816
- Sepsecs: Sepsecs<em1(IMPC)Tcp>/Sepsecs<em1(IMPC)Tcp>
- Rpia (ribose 5-phosphate isomerase A): Rpia<tm1a(KOMP)Wtsi>/Rpia<tm1a(KOMP)Wtsi>
- Spty2d1: Spty2d1<em1(IMPC)J>/Spty2d1<em1(IMPC)J>
- Dhrs7b: Dhrs7b<em1(IMPC)Mbp>/Dhrs7b<em1(IMPC)Mbp>
- Cpsf3 (cleavage and polyadenylation specificity factor 3): Cpsf3<tm1a(EUCOMM)Wtsi>/Cpsf3<tm1a(EUCOMM)Wtsi>
- Lrrc8a: Lrrc8a<tm1.1(KOMP)Vlcg>/Lrrc8a<tm1.1(KOMP)Vlcg>
- Acvr2b: Acvr2b<tm1.1(KOMP)Vlcg>/Acvr2b<tm1.1(KOMP)Vlcg>
- Vps72: Vps72<tm1a(EUCOMM)Wtsi>/Vps72<tm1a(EUCOMM)Wtsi>
- Alg3: Alg3<em1(IMPC)J>/Alg3<em1(IMPC)J>
- Diaph3: Diaph3<tm1b(KOMP)Mbp>/Diaph3<tm1b(KOMP)Mbp>
- Axin2: Axin2<tm1b(KOMP)Wtsi>/Axin2<tm1b(KOMP)Wtsi>
- Kif21a: Kif21a<tm1b(EUCOMM)Hmgu>/Kif21a<tm1b(EUCOMM)Hmgu>
- Rfx6: Rfx6<tm1.1(KOMP)Vlcg>/Rfx6<tm1.1(KOMP)Vlcg>
- Bod1: Bod1<tm1b(KOMP)Wtsi>/Bod1<tm1b(KOMP)Wtsi>
- Tbc1d32: Tbc1d32<em1(IMPC)J>/Tbc1d32<em1(IMPC)J>
- Abce1: Abce1<tm1.1(KOMP)Vlcg>/Abce1<tm1.1(KOMP)Vlcg>; Abce1<tm1b(EUCOMM)Hmgu>/Abce1<tm1b(EUCOMM)Hmgu>
- Eprs1: Eprs1<tm1b(EUCOMM)Hmgu>/Eprs1<tm1b(EUCOMM)Hmgu>
- Mccc2: Mccc2<em1(IMPC)J>/Mccc2<em1(IMPC)J>
- Papss2: Papss2<em1(IMPC)Bay>/Papss2<em1(IMPC)Bay>
- Gins3: Gins3<em1(IMPC)Tcp>/Gins3<em1(IMPC)Tcp>
- l4Jus10: l4Jus10/l4Jus10 PMID:16466971
- Zfp654: Zfp654<em1(IMPC)Bay>/Zfp654<em1(IMPC)Bay>
- Slc2a2: Slc2a2<tm1b(KOMP)Wtsi>/Slc2a2<tm1b(KOMP)Wtsi>
- Nell1: Nell1<l7R6-1R>/Nell1<l7R6-1R> PMID:11792855; Nell1<l7R6-2R>/Nell1<l7R6-2R> PMID:11792855; Nell1<l7R6-3R>/Nell1<l7R6-3R> PMID:11792855
- Ppm1f: Ppm1f<tm1Dgen>/Ppm1f<tm1Dgen>
- Tbr1: Tbr1<tm1.1Csbd>/Tbr1<tm1.1Csbd> PMID:31680851
- Csf2rb: Csf2rb<tm2b(EUCOMM)Hmgu>/Csf2rb<tm2b(EUCOMM)Hmgu>
- Atp13a1: Atp13a1<em1(IMPC)Tcp>/Atp13a1<em1(IMPC)Tcp>
- Cog2: Cog2<tm1a(KOMP)Wtsi>/Cog2<tm1a(KOMP)Wtsi>
- Pcnt: Pcnt<em1(IMPC)Mbp>/Pcnt<em1(IMPC)Mbp>
- Unc5c: Unc5c<rcmTg(Ucp)1.23Kz>/Unc5c<rcmTg(Ucp)1.23Kz> PMID:16723533; Unc5c<em2(IMPC)Rbrc>/Unc5c<em2(IMPC)Rbrc>
- Acat2: Acat2<tm1b(KOMP)Wtsi>/Acat2<tm1b(KOMP)Wtsi>
- Commd9: Commd9<tm1b(KOMP)Wtsi>/Commd9<tm1b(KOMP)Wtsi>
- Clint1: Clint1<em1(IMPC)Mbp>/Clint1<em1(IMPC)Mbp>
- Itgb8: Itgb8<tm1b(KOMP)Wtsi>/Itgb8<tm1b(KOMP)Wtsi>
- Exoc6b: Exoc6b<em1(IMPC)Hmgu>/Exoc6b<em1(IMPC)Hmgu>
- Pam16 (presequence translocase-asssociated motor 16): Pam16<tm1b(EUCOMM)Wtsi>/Pam16<tm1b(EUCOMM)Wtsi>
- Washc4: Washc4<em1(IMPC)J>/Washc4<em1(IMPC)J>
- Polr2h: Polr2h<tm1.1(KOMP)Wtsi>/Polr2h<tm1.1(KOMP)Wtsi>
- Cflar (CASP8 and FADD-like apoptosis regulator): Cflar<tm1b(EUCOMM)Wtsi>/Cflar<tm1b(EUCOMM)Wtsi>
- Papola: Papola<em1(IMPC)J>/Papola<em1(IMPC)J>
- Cntfr: Cntfr<tm1a(EUCOMM)Wtsi>/Cntfr<tm1a(EUCOMM)Wtsi>
- Ints10: Ints10<tm1b(KOMP)Wtsi>/Ints10<tm1b(KOMP)Wtsi>
- Rsu1 (Ras suppressor protein 1): Rsu1<em1(IMPC)J>/Rsu1<em1(IMPC)J>
- Zfhx4: Zfhx4<em1(IMPC)J>/Zfhx4<em1(IMPC)J>
- Rfk: Rfk<em1(IMPC)Mbp>/Rfk<em1(IMPC)Mbp>
- Lhx6: Lhx6<tm1b(KOMP)Wtsi>/Lhx6<tm1b(KOMP)Wtsi>
- Sbno1 (strawberry notch 1): Sbno1<tm1b(EUCOMM)Hmgu>/Sbno1<tm1b(EUCOMM)Hmgu>
- Dis3: Dis3<tm1e.1(EUCOMM)Hmgu>/Dis3<tm1e.1(EUCOMM)Hmgu>
- Foxred1: Foxred1<em1(IMPC)Bay>/Foxred1<em1(IMPC)Bay>
- Nrde2: Nrde2<tm2a(KOMP)Wtsi>/Nrde2<tm2a(KOMP)Wtsi>
- Alkbh1: Alkbh1<tm1b(EUCOMM)Hmgu>/Alkbh1<tm1b(EUCOMM)Hmgu>
- Ergic1: Ergic1<em1(IMPC)J>/Ergic1<em1(IMPC)J>
- Nudt21: Nudt21<em1(IMPC)Bay>/Nudt21<em1(IMPC)Bay>
- Cdc42: Cdc42<tm1b(EUCOMM)Hmgu>/Cdc42<tm1b(EUCOMM)Hmgu>
- Ccdc8: Ccdc8<em1(IMPC)Tcp>/Ccdc8<em1(IMPC)Tcp>
- Sh3pxd2a: Sh3pxd2a<tm1b(EUCOMM)Wtsi>/Sh3pxd2a<tm1b(EUCOMM)Wtsi>
- Cep43: Cep43<tm1b(EUCOMM)Hmgu>/Cep43<tm1b(EUCOMM)Hmgu>
- Gys1: Gys1<em1(IMPC)Bay>/Gys1<em1(IMPC)Bay>
- Becn1: Becn1<tm1b(KOMP)Wtsi>/Becn1<tm1b(KOMP)Wtsi>
- Scfd1: Scfd1<em1(IMPC)Tcp>/Scfd1<em1(IMPC)Tcp>
- Psmc6: Psmc6<tm1b(KOMP)Wtsi>/Psmc6<tm1b(KOMP)Wtsi>
- Tuba1a: Tuba1a<em1Rstot>/Tuba1a<em1Rstot> PMID:31386652; Tuba1a<em2Rstot>/Tuba1a<em2Rstot> PMID:31386652; Tuba1a<em1Rstot>/Tuba1a<quas> PMID:31386652
- Ace: Ace<tm1.1(KOMP)Vlcg>/Ace<tm1.1(KOMP)Vlcg>
- Slc39a8: Slc39a8<tm1b(EUCOMM)Wtsi>/Slc39a8<tm1b(EUCOMM)Wtsi>
- Ube2m: Ube2m<tm1.1(KOMP)Wtsi>/Ube2m<tm1.1(KOMP)Wtsi>
- Lrp1: Lrp1<tm1.1(KOMP)Wtsi>/Lrp1<tm1.1(KOMP)Wtsi>
- Mtap: Mtap<em1(IMPC)Mbp>/Mtap<em1(IMPC)Mbp>
- Tor1aip1: Tor1aip1<tm1b(EUCOMM)Hmgu>/Tor1aip1<tm1b(EUCOMM)Hmgu>
- Dennd1a: Dennd1a<em1(IMPC)Mbp>/Dennd1a<em1(IMPC)Mbp>
- Mtch2: Mtch2<tm1b(EUCOMM)Hmgu>/Mtch2<tm1b(EUCOMM)Hmgu>
- Slc25a1: Slc25a1<tm1b(EUCOMM)Wtsi>/Slc25a1<tm1b(EUCOMM)Wtsi>; Slc25a1<em1(IMPC)Kmpc>/Slc25a1<em1(IMPC)Kmpc>
- Cbx1 (chromobox 1): Cbx1<tm1a(EUCOMM)Wtsi>/Cbx1<tm1a(EUCOMM)Wtsi>
- Bysl: Bysl<em1(IMPC)Ccpcz>/Bysl<em1(IMPC)Ccpcz>
- Xpo5 (exportin 5): Xpo5<em1(IMPC)Mbp>/Xpo5<em1(IMPC)Mbp>
- Rad51c: Rad51c<tm1Bcg>/Rad51c<tm1Bcg> PMID:20471405
- Ccdc59: Ccdc59<em1(IMPC)J>/Ccdc59<em1(IMPC)J>
- Dpagt1: Dpagt1<Gt(OST281303)Lex>/Dpagt1<Gt(OST281303)Lex>
- Strada: Strada<em1(IMPC)Bay>/Strada<em1(IMPC)Bay>
- Ecd: Ecd<tm1.1Viba>/Ecd<tm1.1Viba> PMID:19640839
- Gatb: Gatb<em1(IMPC)Hmgu>/Gatb<em1(IMPC)Hmgu>
- Rtf1: Rtf1<tm1a(KOMP)Wtsi>/Rtf1<tm1a(KOMP)Wtsi>
- Suz12: Suz12<Gt(Betageo)1Khe>/Suz12<Plt8> PMID:18416604
- Hdgfl1: Hdgfl1<em1(IMPC)Tcp>/Hdgfl1<em1(IMPC)Tcp>
- Nup85: Nup85<tm1a(KOMP)Wtsi>/Nup85<tm1a(KOMP)Wtsi>
- Commd10: Commd10<tm1a(EUCOMM)Wtsi>/Commd10<tm1a(EUCOMM)Wtsi>
- Anapc4: Anapc4<tm1b(EUCOMM)Wtsi>/Anapc4<tm1b(EUCOMM)Wtsi>
- Ippk: Ippk<tm1b(KOMP)Wtsi>/Ippk<tm1b(KOMP)Wtsi>
- Glmn: Glmn<em1(IMPC)Bay>/Glmn<em1(IMPC)Bay>
- Avp: Avp<tm1b(EUCOMM)Wtsi>/Avp<tm1b(EUCOMM)Wtsi>
- Lifr (LIF receptor alpha): Lifr<tm1b(EUCOMM)Hmgu>/Lifr<tm1b(EUCOMM)Hmgu>
- Ccno: Ccno<tm1b(EUCOMM)Wtsi>/Ccno<tm1b(EUCOMM)Wtsi> PMID:25712475
- Mepce: Mepce<tm1.1(KOMP)Vlcg>/Mepce<tm1.1(KOMP)Vlcg>
- Tm2d3: Tm2d3<em1(IMPC)J>/Tm2d3<em1(IMPC)J>
- Atp11a: Atp11a<tm1a(KOMP)Wtsi>/Atp11a<tm1a(KOMP)Wtsi> PMID:29539633
- Cox6b1: Cox6b1<em1(IMPC)Tcp>/Cox6b1<em1(IMPC)Tcp>
- Odc1: Odc1<tm1b(EUCOMM)Hmgu>/Odc1<tm1b(EUCOMM)Hmgu>
- Cald1: Cald1<tm1Chac>/Cald1<tm1Chac> PMID:23986516
- Dnaaf5: Dnaaf5<em2Slb>/Dnaaf5<em2Slb> PMID:37104040; Dnaaf5<em1(IMPC)Bay>/Dnaaf5<em1(IMPC)Bay>
- l1Rk5: l1Rk5/l1Rk5 PMID:2392122
- Plekhf1 (pleckstrin homology and FYVE domain containing 1): Plekhf1<em1(IMPC)Wtsi>/Plekhf1<em1(IMPC)Wtsi>
- Wapl (WAPL cohesin release factor): Wapl<tm1.1Kpfe>/Wapl<tm1.2Kpfe> PMID:36449618
- Mbtps1 (membrane-bound transcription factor peptidase, site 1): Mbtps1<tm1.1Jdh>/Mbtps1<tm1.1Jdh> PMID:11717426
- Taf13: Taf13<em1(IMPC)J>/Taf13<em1(IMPC)J>
- Gli2: Gli2<tm3.1(Gli1)Alj>/Gli2<tm3.1(Gli1)Alj> PMID:11748151
- Dpm2: Dpm2<tm1b(EUCOMM)Hmgu>/Dpm2<tm1b(EUCOMM)Hmgu>
- Mrpl12: Mrpl12<em1(IMPC)Tcp>/Mrpl12<em1(IMPC)Tcp>
- Hmbs: Hmbs<tm1b(EUCOMM)Hmgu>/Hmbs<tm1b(EUCOMM)Hmgu>
- Oas1g: Oas1g<tm1b(KOMP)Wtsi>/Oas1g<tm1b(KOMP)Wtsi>
- Med30: Med30<Gt(CH0776)Wtsi>/Med30<m1Btlr> PMID:22106289
- Ndufs8: Ndufs8<em1(IMPC)J>/Ndufs8<em1(IMPC)J>
- Tmem41b: Tmem41b<tm1b(KOMP)Wtsi>/Tmem41b<tm1b(KOMP)Wtsi>
- Mrgbp (MRG/MORF4L binding protein): Mrgbp<em1(IMPC)J>/Mrgbp<em1(IMPC)J>
- Col27a1: Col27a1<em1(IMPC)Mbp>/Col27a1<em1(IMPC)Mbp>
- Mrm2: Mrm2<em1(IMPC)Bay>/Mrm2<em1(IMPC)Bay>
- Grhl2: Grhl2<em1(IMPC)Mbp>/Grhl2<em1(IMPC)Mbp>
- Wdfy3: Wdfy3<em1(IMPC)Mbp>/Wdfy3<em1(IMPC)Mbp>
- Adar: Adar<tm1b(EUCOMM)Wtsi>/Adar<tm1b(EUCOMM)Wtsi>
- Emsy: Emsy<em1(IMPC)Ccpcz>/Emsy<em1(IMPC)Ccpcz>
- Slc27a4: Slc27a4<Gt(OST329034)Lex>/Slc27a4<Gt(OST329034)Lex>
- Cdc37: Cdc37<em1(IMPC)J>/Cdc37<em1(IMPC)J>
- Dimt1: Dimt1<em1(IMPC)J>/Dimt1<em1(IMPC)J>
- Etv6 (ets variant 6): Etv6<em1(IMPC)Rbrc>/Etv6<em1(IMPC)Rbrc>
- Uchl5: Uchl5<tm1(NCOM)Mfgc>/Uchl5<tm1(NCOM)Mfgc>
- Cnbp: Cnbp<tm1b(KOMP)Wtsi>/Cnbp<tm1b(KOMP)Wtsi>
- Tm9sf3: Tm9sf3<em1(IMPC)Mbp>/Tm9sf3<em1(IMPC)Mbp>
- Gosr2: Gosr2<tm1b(EUCOMM)Hmgu>/Gosr2<tm1b(EUCOMM)Hmgu>
- Ino80c: Ino80c<em1(IMPC)J>/Ino80c<em1(IMPC)J>
- Tfap2b (transcription factor AP-2 beta): Tfap2b<tm1b(EUCOMM)Wtsi>/Tfap2b<tm1b(EUCOMM)Wtsi>
- Rtraf: Rtraf<tm1b(EUCOMM)Hmgu>/Rtraf<tm1b(EUCOMM)Hmgu>
- Brd8: Brd8<tm1a(EUCOMM)Wtsi>/Brd8<tm1a(EUCOMM)Wtsi>
- Ugp2: Ugp2<em1(IMPC)Bay>/Ugp2<em1(IMPC)Bay>
- Inpp5k: Inpp5k<em1(IMPC)H>/Inpp5k<em1(IMPC)H>
- Sptb: Sptb<em1(IMPC)J>/Sptb<em1(IMPC)J>
- Tbcd: Tbcd<em1(IMPC)Bay>/Tbcd<em1(IMPC)Bay>
- Ap1s1: Ap1s1<tm1.1(KOMP)Vlcg>/Ap1s1<tm1.1(KOMP)Vlcg>
- Pwp1: Pwp1<tm1a(EUCOMM)Wtsi>/Pwp1<tm1a(EUCOMM)Wtsi>
- Ccdc6: Ccdc6<em1(IMPC)Wtsi>/Ccdc6<em1(IMPC)Wtsi>
- Cars2: Cars2<em1(IMPC)Bay>/Cars2<em1(IMPC)Bay>
- Cinp: Cinp<tm1.1(KOMP)Vlcg>/Cinp<tm1.1(KOMP)Vlcg>
- Ubiad1: Ubiad1<em1(IMPC)J>/Ubiad1<em1(IMPC)J>
- Dennd4c (DENN domain containing 4C): Dennd4c<tm1b(EUCOMM)Wtsi>/Dennd4c<tm1b(EUCOMM)Wtsi>
- Pkmyt1: Pkmyt1<em1(IMPC)J>/Pkmyt1<em1(IMPC)J>
- Pop5: Pop5<em1(IMPC)J>/Pop5<em1(IMPC)J>
- Cdc7 (cell division cycle 7): Cdc7<tm1.1(KOMP)Vlcg>/Cdc7<tm1.1(KOMP)Vlcg>
- Rbbp4: Rbbp4<em1(IMPC)Mbp>/Rbbp4<em1(IMPC)Mbp>
- Cdc123: Cdc123<tm1b(KOMP)Wtsi>/Cdc123<tm1b(KOMP)Wtsi>
- Coq7: Coq7<tm2.1Hek>/Coq7<tm2.1Hek> PMID:23847050; Coq7<em1(IMPC)Hmgu>/Coq7<em1(IMPC)Hmgu>
- Pigf: Pigf<tm1a(KOMP)Wtsi>/Pigf<tm1a(KOMP)Wtsi>
- Recql4: Recql4<tm1.1(KOMP)Vlcg>/Recql4<tm1.1(KOMP)Vlcg>
- Plvap: Plvap<tm1.2Rvst>/Plvap<tm1.2Rvst> PMID:23237953
- Cs: Cs<tm1.1(KOMP)Wtsi>/Cs<tm1.1(KOMP)Wtsi>
- Pigc: Pigc<em1(IMPC)J>/Pigc<em1(IMPC)J>
- Nubpl: Nubpl<tm1b(KOMP)Wtsi>/Nubpl<tm1b(KOMP)Wtsi>
- Arid2: Arid2<tm1a(EUCOMM)Wtsi>/Arid2<tm1a(EUCOMM)Wtsi>
- Pole2: Pole2<em1(IMPC)Mbp>/Pole2<em1(IMPC)Mbp>
- Eif3h: Eif3h<tm1a(EUCOMM)Hmgu>/Eif3h<tm1a(EUCOMM)Hmgu>
- Atp6v1h: Atp6v1h<em1(IMPC)Bay>/Atp6v1h<em1(IMPC)Bay>
- Tbx20: Tbx20<em1(IMPC)Mbp>/Tbx20<em1(IMPC)Mbp>
- Pkd1: Pkd1<tm1b(EUCOMM)Hmgu>/Pkd1<tm1b(EUCOMM)Hmgu>
- Kif5b (kinesin family member 5B): Kif5b<tm1.1Njen>/Kif5b<tm1.1Njen> PMID:21335237
- Nano: Nano/Y PMID:10932191
- Zc3h13: Zc3h13<em1(IMPC)J>/Zc3h13<em1(IMPC)J>
- Srd5a3: Srd5a3<Gt(OST436695)Lex>/Srd5a3<Gt(OST436695)Lex>; Srd5a3<tm1b(EUCOMM)Wtsi>/Srd5a3<tm1b(EUCOMM)Wtsi>
- Otulin (OTU deubiquitinase with linear linkage specificity): Otulin<em1(IMPC)Bay>/Otulin<em1(IMPC)Bay>
- Pde2a: Pde2a<em1(IMPC)H>/Pde2a<em1(IMPC)H>
- Prmt1: Prmt1<tm1a(EUCOMM)Wtsi>/Prmt1<tm1a(EUCOMM)Wtsi>
- Depdc5: Depdc5<tm1b(EUCOMM)Hmgu>/Depdc5<tm1b(EUCOMM)Hmgu>
- Ranbp2 (RAN binding protein 2): Ranbp2<tm1.1(KOMP)Vlcg>/Ranbp2<tm1.1(KOMP)Vlcg>
- Cmpk1: Cmpk1<tm1b(EUCOMM)Wtsi>/Cmpk1<tm1b(EUCOMM)Wtsi>
- Unc45b: Unc45b<em1(IMPC)Bay>/Unc45b<em1(IMPC)Bay>
- Prss21: Prss21<em1(IMPC)Ccpcz>/Prss21<em1(IMPC)Ccpcz>
- Aloxe3: Aloxe3<em1(IMPC)Mbp>/Aloxe3<em1(IMPC)Mbp>
- Sec62: Sec62<em1(IMPC)J>/Sec62<em1(IMPC)J>
- Slc30a9: Slc30a9<em1(IMPC)Bay>/Slc30a9<em1(IMPC)Bay>
- Ric8a: Ric8a<tm1b(KOMP)Wtsi>/Ric8a<tm1b(KOMP)Wtsi>
- Dhfr: Dhfr<tm1b(EUCOMM)Wtsi>/Dhfr<tm1b(EUCOMM)Wtsi>
- Gpaa1 (GPI anchor attachment protein 1): Gpaa1<em1(IMPC)Bay>/Gpaa1<em1(IMPC)Bay>
- Rpgrip1l: Rpgrip1l<tm1a(EUCOMM)Wtsi>/Rpgrip1l<tm1a(EUCOMM)Wtsi> PMID:29539633
- Dctn1: Dctn1<tm1a(EUCOMM)Wtsi>/Dctn1<tm1a(EUCOMM)Wtsi>
- Adamts3 (ADAM metallopeptidase with thrombospondin type 1 motif 3): Adamts3<tm1b(KOMP)Wtsi>/Adamts3<tm1b(KOMP)Wtsi>
- Agpat2 (1-acylglycerol-3-phosphate O-acyltransferase 2): Agpat2<em1(IMPC)Ccpcz>/Agpat2<em1(IMPC)Ccpcz>
- Slc5a7: Slc5a7<tm1a(KOMP)Wtsi>/Slc5a7<tm1a(KOMP)Wtsi>
- Lamtor4: Lamtor4<em1(IMPC)Ccpcz>/Lamtor4<em1(IMPC)Ccpcz>
- Unc45a: Unc45a<tm1b(EUCOMM)Hmgu>/Unc45a<tm1b(EUCOMM)Hmgu>
- Emc6: Emc6<tm1.1(KOMP)Vlcg>/Emc6<tm1.1(KOMP)Vlcg>
- Xrcc3: Xrcc3<tm1b(KOMP)Mbp>/Xrcc3<tm1b(KOMP)Mbp>
- Kif3b: Kif3b<tm1b(EUCOMM)Wtsi>/Kif3b<tm1b(EUCOMM)Wtsi>
- Lipm: Lipm<em1(IMPC)J>/Lipm<em1(IMPC)J>
- Tulp3: Tulp3<tm1b(EUCOMM)Hmgu>/Tulp3<tm1b(EUCOMM)Hmgu>
- Pop1: Pop1<em1(IMPC)Bay>/Pop1<em1(IMPC)Bay>
- Nedd1: Nedd1<em1(IMPC)H>/Nedd1<em1(IMPC)H>
- Supt4a: Supt4a<tm1b(EUCOMM)Hmgu>/Supt4a<tm1b(EUCOMM)Hmgu>
- Derl2: Derl2<tm1b(EUCOMM)Hmgu>/Derl2<tm1b(EUCOMM)Hmgu>
- Acbd3: Acbd3<tm1b(EUCOMM)Hmgu>/Acbd3<tm1b(EUCOMM)Hmgu>
- Mfn1 (mitofusin 1): Mfn1<em1(IMPC)Hmgu>/Mfn1<em1(IMPC)Hmgu>
- l4Jus25: l4Jus25/l4Jus25
- Ranbp3: Ranbp3<em1(IMPC)J>/Ranbp3<em1(IMPC)J>
- Anln: Anln<em1(IMPC)Bay>/Anln<em1(IMPC)Bay>
- Ptcd3 (pentatricopeptide repeat domain 3): Ptcd3<tm1.1(KOMP)Vlcg>/Ptcd3<tm1.1(KOMP)Vlcg>
- Rps2: Rps2<tm1.1Geno>/Rps2<tm1.1Geno> PMID:34103648
- Cldn1: Cldn1<tm1b(NCOM)Mfgc>/Cldn1<tm1b(NCOM)Mfgc>
- Cep104: Cep104<em1(IMPC)Bay>/Cep104<em1(IMPC)Bay>
- Fhip1a: Fhip1a<tm1b(EUCOMM)Wtsi>/Fhip1a<tm1b(EUCOMM)Wtsi>
- Nelfcd: Nelfcd<em1(IMPC)J>/Nelfcd<em1(IMPC)J>
- Bmp7: Bmp7<tm1.2Dgra>/Bmp7<tm1.2Dgra> PMID:19247966
- Snrpb2: Snrpb2<em1(IMPC)Hmgu>/Snrpb2<em1(IMPC)Hmgu>
- Tomm40: Tomm40<em1(IMPC)J>/Tomm40<em1(IMPC)J>
- Nlk: Nlk<tm2b(KOMP)Wtsi>/Nlk<tm2b(KOMP)Wtsi>
- Zwint: Zwint<em1(IMPC)J>/Zwint<em1(IMPC)J>
- Erg: Erg<em1(IMPC)Bay>/Erg<em1(IMPC)Bay>
- Synrg (synergin, gamma): Synrg<tm1b(EUCOMM)Wtsi>/Synrg<tm1b(EUCOMM)Wtsi>
- Ino80b: Ino80b<tm1.1(KOMP)Mbp>/Ino80b<tm1.1(KOMP)Mbp>
- Fgf3: Fgf3<tm4b(EUCOMM)Hmgu>/Fgf3<tm4b(EUCOMM)Hmgu>
- Alm: Alm/Alm PMID:7035547
- Kcnj10: Kcnj10<tm1b(KOMP)Wtsi>/Kcnj10<tm1b(KOMP)Wtsi>
- l7Rn1: l7Rn1<1R>/l7Rn1<1R> PMID:10224267
- Vcp: Vcp<Gt(OST196720)Lex>/Vcp<Gt(OST196720)Lex>
- Pdx1: Pdx1<tm1b(EUCOMM)Wtsi>/Pdx1<tm1b(EUCOMM)Wtsi>
- Trappc11: Trappc11<em1(IMPC)J>/Trappc11<em1(IMPC)J>
- Naa50: Naa50<em1(IMPC)Mbp>/Naa50<em1(IMPC)Mbp>
- Ube2f (ubiquitin-conjugating enzyme E2F (putative)): Ube2f<em1(IMPC)Mbp>/Ube2f<em1(IMPC)Mbp>
- Erc1: Erc1<tm1b(EUCOMM)Hmgu>/Erc1<tm1b(EUCOMM)Hmgu>
- Tsr1: Tsr1<em1(IMPC)J>/Tsr1<em1(IMPC)J>
- Pbrm1: Pbrm1<tm1b(EUCOMM)Wtsi>/Pbrm1<tm1b(EUCOMM)Wtsi>
- Ylpm1: Ylpm1<tm1b(KOMP)Wtsi>/Ylpm1<tm1b(KOMP)Wtsi>
- Zfp407: Zfp407<em1(IMPC)J>/Zfp407<em1(IMPC)J>
- Polr2g: Polr2g<em1(IMPC)J>/Polr2g<em1(IMPC)J>
- Robo3: Robo3<em1(IMPC)H>/Robo3<em1(IMPC)H>
- Polr3b: Polr3b<em7(IMPC)Tcp>/Polr3b<em7(IMPC)Tcp>
- Cntn1: Cntn1<usl>/Cntn1<usl>
- Vps33b: Vps33b<tm1a(EUCOMM)Wtsi>/Vps33b<tm1a(EUCOMM)Wtsi>
- Ddx10: Ddx10<em1(IMPC)Bay>/Ddx10<em1(IMPC)Bay>
- Csk: Csk<tm2b(EUCOMM)Hmgu>/Csk<tm2b(EUCOMM)Hmgu>
- Coq5: Coq5<em1(IMPC)Bay>/Coq5<em1(IMPC)Bay>
- Polr1c: Polr1c<em1(IMPC)J>/Polr1c<em1(IMPC)J>
- Nbas: Nbas<tm1b(EUCOMM)Hmgu>/Nbas<tm1b(EUCOMM)Hmgu>
- Spin1: Spin1<tm1.1(KOMP)Vlcg>/Spin1<tm1.1(KOMP)Vlcg>
- Cyfip2: Cyfip2<tm1a(EUCOMM)Wtsi>/Cyfip2<tm1a(EUCOMM)Wtsi>
- Cox5b: Cox5b<tm2b(EUCOMM)Hmgu>/Cox5b<tm2b(EUCOMM)Hmgu>
- Adamts9: Adamts9<Mhdaund4>/Adamts9<Mhdaund4> PMID:29781574; Adamts9<Mhdaund3>/Adamts9<tm1.2Cvrk> PMID:29781574; Adamts9<tm1b(KOMP)Wtsi>/Adamts9<tm1b(KOMP)Wtsi>
- Nup35 (nucleoporin 35): Nup35<tm1b(EUCOMM)Wtsi>/Nup35<tm1b(EUCOMM)Wtsi>
- Krit1: Krit1<tm1.1(KOMP)Vlcg>/Krit1<tm1.1(KOMP)Vlcg>
- Ubc: Ubc<em1(IMPC)Mbp>/Ubc<em1(IMPC)Mbp>
- Hap1: Hap1<tm1b(KOMP)Wtsi>/Hap1<tm1b(KOMP)Wtsi>
- Ift43: Ift43<tm1b(EUCOMM)Hmgu>/Ift43<tm1b(EUCOMM)Hmgu>
- Ivd: Ivd<tm1b(EUCOMM)Hmgu>/Ivd<tm1b(EUCOMM)Hmgu>
- Mcm4: Mcm4<tm1b(KOMP)Mbp>/Mcm4<tm1b(KOMP)Mbp>
- Tomm22: Tomm22<em1(IMPC)J>/Tomm22<em1(IMPC)J>
- Med11: Med11<tm1.1(KOMP)Vlcg>/Med11<tm1.1(KOMP)Vlcg>
- Ndufa6: Ndufa6<em1(IMPC)Bay>/Ndufa6<em1(IMPC)Bay>
- Pign (phosphatidylinositol glycan anchor biosynthesis, class N): Pign<em1(IMPC)Mbp>/Pign<em1(IMPC)Mbp>
- Itgb1: Itgb1<tm5.1Ref>/Itgb1<tm5.1Ref> PMID:16954348; Itgb1<em1(IMPC)Bay>/Itgb1<em1(IMPC)Bay>
- Dppa2 (developmental pluripotency associated 2): Dppa2<tm1.2Reik>/Dppa2<tm1.2Reik> PMID:34931676
- Lcp2: Lcp2<tm1b(KOMP)Wtsi>/Lcp2<tm1b(KOMP)Wtsi>
- Myc: Myc<em1(IMPC)Kmpc>/Myc<em1(IMPC)Kmpc>
- Atcay: Atcay<em1(IMPC)Bay>/Atcay<em1(IMPC)Bay>
- Ctla2b: Ctla2b<tm1.1(NCOM)Mfgc>/Ctla2b<tm1.1(NCOM)Mfgc>
- Ckap5: Ckap5<tm2b(EUCOMM)Hmgu>/Ckap5<tm2b(EUCOMM)Hmgu>
- Ehmt2: Ehmt2<tm1.1(KOMP)Mbp>/Ehmt2<tm1.1(KOMP)Mbp>
- Glra1: Glra1<spd-ot9J>/Glra1<spd-ot9J>; Glra1<m1Cpai>/Glra1<spd-ot> PMID:28724750
- Mtor: Mtor<tm1a(EUCOMM)Wtsi>/Mtor<tm1a(EUCOMM)Wtsi>
- Ramac: Ramac<em1(IMPC)J>/Ramac<em1(IMPC)J>
- Mars1: Mars1<em1(IMPC)Bay>/Mars1<em1(IMPC)Bay>
- Gmeb2: Gmeb2<em1(IMPC)J>/Gmeb2<em1(IMPC)J>
- Pi4ka: Pi4ka<tm1b(EUCOMM)Wtsi>/Pi4ka<tm1b(EUCOMM)Wtsi>
- Arf4: Arf4<tm1b(KOMP)Wtsi>/Arf4<tm1b(KOMP)Wtsi>
- Exosc1: Exosc1<em1(IMPC)J>/Exosc1<em1(IMPC)J>
- Traf6: Traf6<tm2a(EUCOMM)Wtsi>/Traf6<tm2a(EUCOMM)Wtsi>
- Smc3: Smc3<tm1a(EUCOMM)Wtsi>/Smc3<tm1a(EUCOMM)Wtsi>
- Fdx1 (ferredoxin 1): Fdx1<tm1b(EUCOMM)Wtsi>/Fdx1<tm1b(EUCOMM)Wtsi>
- Tedc1: Tedc1<em1(IMPC)Tcp>/Tedc1<em1(IMPC)Tcp>
- Erf: Erf<tm1.1(KOMP)Mbp>/Erf<tm1.1(KOMP)Mbp>
- Mtg2: Mtg2<em1(IMPC)Bay>/Mtg2<em1(IMPC)Bay>
- Dcaf7: Dcaf7<tm1b(EUCOMM)Wtsi>/Dcaf7<tm1b(EUCOMM)Wtsi>
- Timm13: Timm13<em1(IMPC)Tcp>/Timm13<em1(IMPC)Tcp>
- Eif3e: Eif3e<em1(IMPC)Bay>/Eif3e<em1(IMPC)Bay>
- Srsf7: Srsf7<tm1a(EUCOMM)Wtsi>/Srsf7<tm1a(EUCOMM)Wtsi>
- Npas3: Npas3<tm1b(KOMP)Wtsi>/Npas3<tm1b(KOMP)Wtsi>
- Ublcp1: Ublcp1<tm1b(KOMP)Wtsi>/Ublcp1<tm1b(KOMP)Wtsi>
- Daam1: Daam1<tm1b(EUCOMM)Hmgu>/Daam1<tm1b(EUCOMM)Hmgu>
- Ddrgk1: Ddrgk1<tm1b(EUCOMM)Hmgu>/Ddrgk1<tm1b(EUCOMM)Hmgu>
- Smchd1: Smchd1<em1(IMPC)Tcp>/Smchd1<em1(IMPC)Tcp>
- Slc38a1: Slc38a1<tm1(KOMP)Vlcg>/Slc38a1<tm1(KOMP)Vlcg>
- Pus7: Pus7<em1(IMPC)J>/Pus7<em1(IMPC)J>
- Chchd1: Chchd1<tm1.1(KOMP)Vlcg>/Chchd1<tm1.1(KOMP)Vlcg>
- Taf8: Taf8<tm2b(EUCOMM)Wtsi>/Taf8<tm2b(EUCOMM)Wtsi>
- Col1a2: Col1a2<tm1.1Mcbr>/Col1a2<tm1.1Mcbr>
- Clspn: Clspn<tm1(KOMP)Vlcg>/Clspn<tm1(KOMP)Vlcg>
- Exosc8 (exosome component 8): Exosc8<tm1.1(KOMP)Vlcg>/Exosc8<tm1.1(KOMP)Vlcg>
- Poglut1: Poglut1<em1(IMPC)Bay>/Poglut1<em1(IMPC)Bay>
- Rrs1: Rrs1<tm1.1(KOMP)Vlcg>/Rrs1<tm1.1(KOMP)Vlcg>
- l1Rk2: l1Rk2/l1Rk2 PMID:2392122
- Atrip: Atrip<tm1b(KOMP)Wtsi>/Atrip<tm1b(KOMP)Wtsi>
- Tmem100: Tmem100<tm1e.1(KOMP)Wtsi>/Tmem100<tm1e.1(KOMP)Wtsi>
- Nsrp1: Nsrp1<em1(IMPC)Mbp>/Nsrp1<em1(IMPC)Mbp>
- Cacna1a: Cacna1a<Tg-5J>/Cacna1a<Tg-5J> PMID:18597946
- Nhp2: Nhp2<tm1a(KOMP)Wtsi>/Nhp2<tm1a(KOMP)Wtsi>
- Ndufs2: Ndufs2<em1(IMPC)Tcp>/Ndufs2<em1(IMPC)Tcp>
- Cyp11a1: Cyp11a1<tm1b(EUCOMM)Hmgu>/Cyp11a1<tm1b(EUCOMM)Hmgu>
- Ist1: Ist1<em1(IMPC)J>/Ist1<em1(IMPC)J>
- Rnpc3: Rnpc3<em1(IMPC)H>/Rnpc3<em1(IMPC)H>
- Mbd5: Mbd5<tm1b(EUCOMM)Wtsi>/Mbd5<tm1b(EUCOMM)Wtsi>
- Snrnp40: Snrnp40<em1Btlr>/Snrnp40<em1Btlr> PMID:31427773; Snrnp40<em1Btlr>/Snrnp40<em2Btlr> PMID:31427773; Snrnp40<em2Btlr>/Snrnp40<em2Btlr> PMID:31427773; 1 more
- Crybg1: Crybg1<tm1b(KOMP)Wtsi>/Crybg1<tm1b(KOMP)Wtsi>
- Rapgef2: Rapgef2<em1(IMPC)H>/Rapgef2<em1(IMPC)H>
- Ddx18: Ddx18<em1(IMPC)Bay>/Ddx18<em1(IMPC)Bay>
- Zbtb8os: Zbtb8os<em1(IMPC)J>/Zbtb8os<em1(IMPC)J>
- Dars2 (aspartyl-tRNA synthetase 2 (mitochondrial)): Dars2<tm1a(KOMP)Wtsi>/Dars2<tm1a(KOMP)Wtsi>
- Pomk: Pomk<em1(IMPC)Hmgu>/Pomk<em1(IMPC)Hmgu>
- Trit1: Trit1<tm1.1(KOMP)Vlcg>/Trit1<tm1.1(KOMP)Vlcg>
- Sox2: Sox2<em1(IMPC)Mbp>/Sox2<em1(IMPC)Mbp>
- Slc25a20: Slc25a20<tm1a(EUCOMM)Wtsi>/Slc25a20<tm1a(EUCOMM)Wtsi> PMID:29539633
- Sfmbt2: Sfmbt2<em1(IMPC)Mbp>/Sfmbt2<em1(IMPC)Mbp>
- Tti2: Tti2<tm1b(KOMP)Wtsi>/Tti2<tm1b(KOMP)Wtsi>
- Tubgcp4: Tubgcp4<em1(IMPC)J>/Tubgcp4<em1(IMPC)J>
- Trpm7: Trpm7<tm1b(KOMP)Wtsi>/Trpm7<tm1b(KOMP)Wtsi>
- Wdr18: Wdr18<em1(IMPC)J>/Wdr18<em1(IMPC)J>
- Dhrs3: Dhrs3<tm1Lex>/Dhrs3<tm1Lex>
- Rab23: Rab23<tm1b(EUCOMM)Wtsi>/Rab23<tm1b(EUCOMM)Wtsi>
- Ate1: Ate1<em1(IMPC)Ccpcz>/Ate1<em1(IMPC)Ccpcz>
- Polr3g: Polr3g<tm1a(EUCOMM)Wtsi>/Polr3g<tm1a(EUCOMM)Wtsi>
- Fkbpl: Fkbpl<tm1.1(KOMP)Wtsi>/Fkbpl<tm1.1(KOMP)Wtsi>
- Pitx2: Pitx2<tm1b(EUCOMM)Wtsi>/Pitx2<tm1b(EUCOMM)Wtsi>
- Nosip: Nosip<em1(IMPC)Tcp>/Nosip<em1(IMPC)Tcp>
- Cklf: Cklf<em1Osb>/Cklf<em1Osb> PMID:34446558
- Lamb1: Lamb1<em1(IMPC)Bay>/Lamb1<em1(IMPC)Bay>
- Cdipt: Cdipt<tm1b(EUCOMM)Wtsi>/Cdipt<tm1b(EUCOMM)Wtsi>
- Acvr1b: Acvr1b<tm1.1(KOMP)Vlcg>/Acvr1b<tm1.1(KOMP)Vlcg>
- Vkorc1: Vkorc1<em1(IMPC)Bay>/Vkorc1<em1(IMPC)Bay>
- Scx: Scx<tm1.1(KOMP)Vlcg>/Scx<tm1.1(KOMP)Vlcg>
- Trim45: Trim45<tm1a(KOMP)Wtsi>/Trim45<tm1a(KOMP)Wtsi>
- Extl3: Extl3<em1(IMPC)Mbp>/Extl3<em1(IMPC)Mbp>
- Rsrc2: Rsrc2<em1(IMPC)Bay>/Rsrc2<em1(IMPC)Bay>
- Rpl7l1: Rpl7l1<tm2b(EUCOMM)Hmgu>/Rpl7l1<tm2b(EUCOMM)Hmgu>
- Eif2s2: Eif2s2<em3(IMPC)Bay>/Eif2s2<em3(IMPC)Bay>
- Ogdh: Ogdh<tm1e(KOMP)Wtsi>/Ogdh<tm1e(KOMP)Wtsi>
- Gart (phosphoribosylglycinamide formyltransferase): Gart<tm1b(EUCOMM)Wtsi>/Gart<tm1b(EUCOMM)Wtsi>
- Ddx3x: Ddx3x<tm1.2Lyou>/Ddx3x<+> PMID:27179789
- Irs1: Irs1<em1(IMPC)H>/Irs1<em1(IMPC)H>
- Trub2: Trub2<tm2a(EUCOMM)Wtsi>/Trub2<tm2a(EUCOMM)Wtsi>
- Arih1 (ariadne RBR E3 ubiquitin protein ligase 1): Arih1<em1(IMPC)Tcp>/Arih1<em1(IMPC)Tcp>
- Grhl3: Grhl3<tm1Jane>/Grhl3<tm1Jane> PMID:14608380
- Casr: Casr<tm1b(KOMP)Mbp>/Casr<tm1b(KOMP)Mbp>
- Eif2s1 (eukaryotic translation initiation factor 2, subunit 1 alpha): Eif2s1<em1(IMPC)Mbp>/Eif2s1<em1(IMPC)Mbp>
- Slc35a1: Slc35a1<Gt(OST124815)Lex>/Slc35a1<Gt(OST124815)Lex>
- Med16: Med16<tm1b(KOMP)Wtsi>/Med16<tm1b(KOMP)Wtsi>
- Dis3l2: Dis3l2<em1(IMPC)Bay>/Dis3l2<em1(IMPC)Bay>
- Tctn3: Tctn3<em1(IMPC)J>/Tctn3<em1(IMPC)J>
- Nufip1: Nufip1<em1(IMPC)Mbp>/Nufip1<em1(IMPC)Mbp>
- Gatad2b: Gatad2b<tm1b(EUCOMM)Hmgu>/Gatad2b<tm1b(EUCOMM)Hmgu>
- Epc2: Epc2<tm1b(EUCOMM)Wtsi>/Epc2<tm1b(EUCOMM)Wtsi>
- Xbp1 (X-box binding protein 1): Xbp1<tm1b(EUCOMM)Wtsi>/Xbp1<tm1b(EUCOMM)Wtsi>
- Cox20: Cox20<em1(IMPC)Tcp>/Cox20<em1(IMPC)Tcp>
- Alg1 (ALG1 chitobiosyldiphosphodolichol beta-mannosyltransferase): Alg1<tm1b(KOMP)Wtsi>/Alg1<tm1b(KOMP)Wtsi>
- Szt2: Szt2<Gt(XH662)Byg>/Szt2<Gt(XH662)Byg> PMID:19624305; Szt2<em1(IMPC)Bay>/Szt2<em1(IMPC)Bay>
- Pigq: Pigq<tm2b(EUCOMM)Wtsi>/Pigq<tm2b(EUCOMM)Wtsi>
- Uqcrfs1: Uqcrfs1<tm1.1Hek>/Uqcrfs1<tm1.1Hek> PMID:22028811
- Chst14: Chst14<em1(IMPC)Tcp>/Chst14<em1(IMPC)Tcp>
- B4gat1 (beta-1,4-glucuronyltransferase 1): B4gat1<tm1.1(KOMP)Vlcg>/B4gat1<tm1.1(KOMP)Vlcg>
- Psmg1: Psmg1<tm1b(KOMP)Wtsi>/Psmg1<tm1b(KOMP)Wtsi>
- Isy1: Isy1<em1(IMPC)J>/Isy1<em1(IMPC)J>
- Shh: Shh<tm1b(EUCOMM)Wtsi>/Shh<tm1b(EUCOMM)Wtsi>
- Gins2: Gins2<tm1b(EUCOMM)Wtsi>/Gins2<tm1b(EUCOMM)Wtsi>
- Gnb1: Gnb1<em1(IMPC)Bay>/Gnb1<em1(IMPC)Bay>
- Zmat5: Zmat5<em1(IMPC)Hmgu>/Zmat5<em1(IMPC)Hmgu>
- Invs: Invs<em1(IMPC)Bay>/Invs<em1(IMPC)Bay>
- Vezt: Vezt<tm1b(EUCOMM)Hmgu>/Vezt<tm1b(EUCOMM)Hmgu>
- Smarce1: Smarce1<em1(IMPC)J>/Smarce1<em1(IMPC)J>
- Ndufv2: Ndufv2<em1(IMPC)Bay>/Ndufv2<em1(IMPC)Bay>
- Kif3c: Kif3c<tm1.1(KOMP)Vlcg>/Kif3c<tm1.1(KOMP)Vlcg>
- Tpk1: Tpk1<em1(IMPC)J>/Tpk1<em1(IMPC)J>
- Ppat: Ppat<em1(IMPC)Tcp>/Ppat<em1(IMPC)Tcp>
- Gria2: Gria2<em1(IMPC)H>/Gria2<em1(IMPC)H>
- Nubp2: Nubp2<tm1b(EUCOMM)Hmgu>/Nubp2<tm1b(EUCOMM)Hmgu>
- Dtx4: Dtx4<em1(IMPC)Ccpcz>/Dtx4<em1(IMPC)Ccpcz>
- Gnb1l: Gnb1l<em1(IMPC)Tcp>/Gnb1l<em1(IMPC)Tcp>
- Iws1: Iws1<em1(IMPC)J>/Iws1<em1(IMPC)J>
- Dnttip1: Dnttip1<tm1b(KOMP)Wtsi>/Dnttip1<tm1b(KOMP)Wtsi>
- Ndufaf5: Ndufaf5<em1(IMPC)Bay>/Ndufaf5<em1(IMPC)Bay>
- Atg3: Atg3<tm1b(EUCOMM)Hmgu>/Atg3<tm1b(EUCOMM)Hmgu>
- Kif26b (kinesin family member 26B): Kif26b<tm2b(KOMP)Wtsi>/Kif26b<tm2b(KOMP)Wtsi>
- Pigh: Pigh<tm1.1(KOMP)Vlcg>/Pigh<tm1.1(KOMP)Vlcg>
- Isca1: Isca1<tm1b(KOMP)Wtsi>/Isca1<tm1b(KOMP)Wtsi>
- Zfp830: Zfp830<tm1b(EUCOMM)Hmgu>/Zfp830<tm1b(EUCOMM)Hmgu>
- Tox4: Tox4<tm1b(KOMP)Mbp>/Tox4<tm1b(KOMP)Mbp>
- Rab11a: Rab11a<tm1b(KOMP)Wtsi>/Rab11a<tm1b(KOMP)Wtsi>
- Pdgfrb: Pdgfrb<tm1b(EUCOMM)Hmgu>/Pdgfrb<tm1b(EUCOMM)Hmgu>
- Fdft1: Fdft1<tm1a(KOMP)Wtsi>/Fdft1<tm1a(KOMP)Wtsi>
- Ndufa11: Ndufa11<em1(IMPC)Bay>/Ndufa11<em1(IMPC)Bay>
- Ss18: Ss18<em1(IMPC)J>/Ss18<em1(IMPC)J>
- Plaa: Plaa<em1Pmi>/Plaa<tm1(NCOM)Cmhd> PMID:28413018; Plaa<em1(IMPC)Kmpc>/Plaa<em1(IMPC)Kmpc>
- Ddx17 (DEAD box helicase 17): Ddx17<em1(IMPC)J>/Ddx17<em1(IMPC)J>
- Mndal: Mndal<em1(IMPC)Bay>/Mndal<em1(IMPC)Bay>; Mndal<em1(IMPC)Wtsi>/Mndal<em1(IMPC)Wtsi>
- Atad5 (ATPase family, AAA domain containing 5): Atad5<em1(IMPC)Bay>/Atad5<em1(IMPC)Bay>
- Ewsr1: Ewsr1<tm1b(EUCOMM)Wtsi>/Ewsr1<tm1b(EUCOMM)Wtsi>
- Mvd: Mvd<em1(IMPC)J>/Mvd<em1(IMPC)J>
- Spink5: Spink5<em1(IMPC)J>/Spink5<em1(IMPC)J>
- B9d1: B9d1<tm1d(EUCOMM)Wtsi>/B9d1<tm1d(EUCOMM)Wtsi> PMID:21763481
- Ppox: Ppox<em1(IMPC)J>/Ppox<em1(IMPC)J>
- Gcsh: Gcsh<em1(IMPC)H>/Gcsh<em1(IMPC)H>; Gcsh<em1(IMPC)H>/Gcsh<em1(IMPC)H> PMID:33569080
- Snx14: Snx14<em1(IMPC)H>/Snx14<em1(IMPC)H>
- Trio: Trio<em1(IMPC)H>/Trio<em1(IMPC)H>
- Cmtr2: Cmtr2<tm1.1(KOMP)Vlcg>/Cmtr2<tm1.1(KOMP)Vlcg>
- Coq6: Coq6<tm1b(EUCOMM)Hmgu>/Coq6<tm1b(EUCOMM)Hmgu>
- Cpsf1 (cleavage and polyadenylation specific factor 1): Cpsf1<em1(IMPC)Bay>/Cpsf1<em1(IMPC)Bay>
- Psph: Psph<tm1a(EUCOMM)Hmgu>/Psph<tm1a(EUCOMM)Hmgu> PMID:29539633; Psph<tm1.1(KOMP)Vlcg>/Psph<tm1.1(KOMP)Vlcg>
- Cdk12: Cdk12<em1(IMPC)Tcp>/Cdk12<em1(IMPC)Tcp>
- Ralgapa1: Ralgapa1<em1(IMPC)J>/Ralgapa1<em1(IMPC)J>
- Piezo2: Piezo2<em1(IMPC)J>/Piezo2<em1(IMPC)J>; Piezo2<em2(IMPC)J>/Piezo2<em2(IMPC)J>
- Kirrel1: Kirrel1<em1(IMPC)Mbp>/Kirrel1<em1(IMPC)Mbp>
- Ednrb: Ednrb<s-17Pub>/Ednrb<s-17Pub> PMID:8138159; Ednrb<s-24Pub>/Ednrb<s-24Pub> PMID:8138159; Ednrb<s-2CHLd>/Ednrb<s-2CHLd> PMID:2304907; 2 more
- Timmdc1: Timmdc1<Gt(OST407011)Lex>/Timmdc1<Gt(OST407011)Lex>; Timmdc1<tm1b(EUCOMM)Wtsi>/Timmdc1<tm1b(EUCOMM)Wtsi>
- Skic8: Skic8<em1(IMPC)Tcp>/Skic8<em1(IMPC)Tcp>
- Dnal1: Dnal1<tm1.1(KOMP)Vlcg>/Dnal1<tm1.1(KOMP)Vlcg>
- Bbs9: Bbs9<em1(IMPC)Bay>/Bbs9<em1(IMPC)Bay>
- Cenpt: Cenpt<em1(IMPC)Bay>/Cenpt<em1(IMPC)Bay>
- Pigt: Pigt<tm1Lex>/Pigt<tm1Lex>
- Bptf: Bptf<em1(IMPC)Bay>/Bptf<em1(IMPC)Bay>
- Dnajb14: Dnajb14<em1(IMPC)J>/Dnajb14<em1(IMPC)J>; Dnajb14<em1(IMPC)Hmgu>/Dnajb14<em1(IMPC)Hmgu>
- Pparg: Pparg<tm1Avp>/Pparg<tm1Avp> PMID:17003330; Pparg<tm1b(KOMP)Wtsi>/Pparg<tm1b(KOMP)Wtsi>
- Phgdh: Phgdh<tm1b(KOMP)Wtsi>/Phgdh<tm1b(KOMP)Wtsi>
- Smdt1: Smdt1<tm1b(EUCOMM)Wtsi>/Smdt1<tm1b(EUCOMM)Wtsi>
- Iars2: Iars2<em1(IMPC)Tcp>/Iars2<em1(IMPC)Tcp>
- Snrnp27: Snrnp27<tm1b(EUCOMM)Wtsi>/Snrnp27<tm1b(EUCOMM)Wtsi>
- L3mbtl2: L3mbtl2<tm2a(EUCOMM)Wtsi>/L3mbtl2<tm2a(EUCOMM)Wtsi>
- Sptlc2: Sptlc2<em1(IMPC)Bay>/Sptlc2<em1(IMPC)Bay>
- Pigk: Pigk<em1(IMPC)Bay>/Pigk<em1(IMPC)Bay>
- Cox16: Cox16<em1(IMPC)J>/Cox16<em1(IMPC)J>
